Gene set: tubulin-glycine ligase activity
Species: Danio rerio
Database: FishEnrichr library Phenotype GeneRIF
Set type: genes linked to the term through PubMed papers that mention both

Genes (11):
park7, ppp3ca, mdm2, prkn, tp53, vhl, mul2, trim63a, wars2, foxo1a, foxo3a
